Cytosolic histidine-gtg transfer rnas (TRNA-C-HIS-GTG)
Drosophila melanogaster, FlyBase gene groups

Identifier: FBgg0000430
Parent terms: subgroup of Cytosolic histidine transfer rnas (TRNA-C-HIS)

Members (6):
tRNA:His-GTG-1-5, tRNA:His-GTG-1-3, tRNA:His-GTG-2-1Psi, tRNA:His-GTG-1-1, tRNA:His-GTG-1-2, tRNA:His-GTG-1-4
